Organism: Gallus gallus
Source: Gene Ontology annotations
Aspect: biological process
Evidence codes: IEA electronic annotation; ISS sequence or structural similarity

Genes annotated directly (1):
- SLC41A2 (solute carrier family 41 member 2): involved in, IEA; ISS

Further genes annotated to more specific terms (1):
- SLC11A2 (solute carrier family 11 member 2)

GO term: nickel cation transport
The directed movement of nickel (Ni) cations into, out of or within a cell, or between cells, by means of some agent such as a transporter or pore.
Identifier: GO:0015675
Parent terms: is a transition metal ion transport
Child terms with annotated genes: nickel cation transmembrane transport (1)
